microRNA set: C-C chemokine binding
Species: Mus musculus
Database: miEAA, miRPathDB GO Molecular function mature

microRNAs (1):
- mmu-miR-122-5p
